Transcription factor: SIX1 (SIX homeobox 1)
Species: Homo sapiens
Database: ChEA3 tissue library, colon
Content: genes co-expressed with the factor in samples of this tissue

Co-expressed genes (300):
COL11A1, LPAR3, PRRX2, ADAMTS19, GBX2, STMN1P2, PSG5, LYPD1, SPARC, LCE2A, RGS20, SLC14A1, AC108463.2, WFDC1, SYPL2, RP11-100G15.7, INMT, FZD2, NSG1, PLAT, WNT5B, LGALS1, TMEM130, ITGA8, F3,
EYA4, FBN3, ADAMTS5, BMERB1, PLPP4, CD44, LCE2C, POPDC3, IKBIP, AC004129.7, PPME1, P3H3, FOXL1, GPX8, GPC4, LCE2B, PAMR1, AHRR, FARP1, KIRREL1, SIX4, PCDH18, OTOGL, TBX2, KLHL29,
KRT34, HBBP1, SYDE1, CAV2, GPR176, LOXL2, GLIS2, COL11A2, GPR63, ELOVL2, STC2, COL1A1, PCSK6, LRRC15, COLEC10, SPOCD1, KRTAP2-1, CHN1, CTA-253N17.1, SLC16A6, BDNF, EFEMP2, SLC27A6, MRAS, ARSI,
CAVIN4, KRTAP1-5, ARNT2, COL12A1, CD248, LRP12, USP46, WWC2, KRTAP17-1, HIGD1AP11, MGARP, ITPRIPL1, RTL3, LOC102723475, FSTL1, CMYA5, OTOS, SPATA9, SCN3A, PDCL2P2, KCNH1, GLT8D2, DBN1, MATN3, C1QTNF2,
NETO1, BDKRB1, KRT39, KRTAP4-12, LCE4A, TFAP2A, BEX3, TRPV4, CSRP2, ZNF469, SYT15, PLAU, P3H2, RP11-240B13.2, EVA1A, HYCC1, OC90, OTOL1, SYNGR1, ARMC9, PRAF2, TLCD5, CHAC1, PDCD1LG2, FJX1,
CDR2L, COL1A2, GPC1, ADAMTS7, RP11-121C6.4, LBH, OTOA, DPF1, PNO1, FKBP10, MRC2, OTOG, MYOZ1, ABCC4, PCDHGA3, SMARCA1, ABCC1, KISS1, PDGFC, SIX2, MCFD2, DPY19L2P4, RRH, GNAI1, CCIN,
HACD1, GGN, COX6CP13, P3H1, COL13A1, GLI2, FGFR1, LHFPL6, ECEL1P2, RECK, ANGPT1, SHCBP1, PITX1, TNFRSF12A, ECM1, WASF1, DRAM1, C1orf198, PLOD1, KIFC3, RP11-989E6.13, CTD-2228K2.1, PCDHB5, CHST14, TNFRSF19,
COL4A5, SALL3, ANKRD2, LIMK1, KCNF1, S100A1, TSPAN4, PRR11, TWSG1, FAM20C, SHISA4, ALPK2, REEP2, ESPNL, TRIM6, STK32B, CCDC8, STX2, PNMA2, VAT1L, CTC-471J1.10, ARMC3, MIA, TSLIG3A, DUSP14,
DMRT3, GPR37, COL2A1, ITGB5, AK5, RP11-298A10.2, LLNLR-285B5.1, OLFML1, SLC41A1, SSH1, SOX12, MAP7D3, RTL8B, DENND2A, CYCSP24, HS3ST3A1, RAB41, GFRA1, COL9A1, TMEM158, TGFB2, SPRED3, HS3ST5, ANXA5, TRPC3,
ADAM19, RP1-290F12.3, ELOVL4, TPBG, GAL3ST3, SLC35F3, TOX2, DLX1, STXBP1, ENTREP3, MEIS3, RP11-736N17.9, MSANTD3, PGBD1, FSD1, RUSC2, VASN, PCDHB2, EPHX4, AC006960.5, DIRAS1, ARSK, CHAMP1, ANTXR1, OR7E47P,
DEGS1, LRRC17, BRICD5, TMPRSS5, CTHRC1, NR2F1, TMEM119, OR7H2P, PLEKHG4B, SLC25A1P1, COCH, B3GALNT1, RIPOR3, ACRV1, CAV1, RP13-685P2.7, VKORC1, FOSL1, NCKAP5, GDF1, GALNT18, UCN2, SH2D5, CKAP2L, FKRP,
CHST3, CHST10, HEATR6, GCLM, SLC35B4, SNRPGP14, CD276, FIBIN, NTF3, TUBB6, FAM234B, DSC1, NCKAP5L, ST3GAL5, OPN1SW, UTP4, P3H4, C18orf54, RP11-501C14.7, DPY19L3, SCARF2, COL4A6, DKK3, CHRM2, MAGED1
